Relations of Homo sapiens TMCC3 in curated interaction databases, through Pathway Commons

TMCC3 interacts with ATP6V0A2 (IntAct/BioGRID) [PMID 28514442, 33961781]; CORO1A (BioGRID) [PMID 33961781]; CUL2 (IntAct/BioGRID) [PMID 21145461]; CYB5B (BioGRID) [PMID 33961781]; DNAJC1 (BioGRID) [PMID 33957083]; EMD (BioGRID) [PMID 34079125]; ENO1 (BioGRID) [PMID 35271311]; FBXO28 (IntAct/BioGRID) [PMID 28514442, 33961781]; HSBP1 (BioGRID) [PMID 33961781]; HTR1B (BioGRID) [PMID 33961781]; LRRC59 (BioGRID) [PMID 34079125]; MIB1 (BioGRID) [PMID 33961781]; NUP155 (BioGRID) [PMID 34079125]; OGT (BioGRID) [PMID 32994395]; POC1A (BioGRID) [PMID 33961781]; PPP3CC (BioGRID) [PMID 33961781]; PPP3R1 (BioGRID) [PMID 33961781]; PTPN1 (BioGRID) [PMID 32877691]; RIGI (BioGRID) [PMID 32513696]; RNPEPL1 (BioGRID) [PMID 33961781]; SEC61B (BioGRID) [PMID 34079125]; SFN (IntAct/BioGRID) [PMID 36931259]; SNIP1 (BioGRID) [PMID 30404004]; STIM1 (BioGRID) [PMID 34079125]; STX4 (BioGRID) [PMID 34079125].
TMCC3 interacts with SYNE3 (BioGRID) [PMID 34079125]; TEX28 (IntAct/BioGRID) [PMID 28514442, 32296183, 33961781]; TEX28P1 (IntAct/BioGRID) [PMID 28514442, 32296183, 33961781]; TEX28P2 (IntAct/BioGRID) [PMID 28514442, 32296183, 33961781]; TMPO (BioGRID) [PMID 34079125]; VIRMA (BioGRID) [PMID 29507755]; VPS33A (BioGRID) [PMID 29778605]; YWHAB (IntAct/BioGRID) [PMID 36931259]; YWHAE (IntAct/BioGRID) [PMID 36931259]; YWHAG (IntAct/BioGRID) [PMID 36931259]; YWHAH (IntAct/BioGRID) [PMID 36931259]; YWHAQ (IntAct/BioGRID) [PMID 36931259]; YWHAZ (IntAct/BioGRID) [PMID 36931259]; ZRANB1 (BioGRID) [PMID 35944360].